Organism: Drosophila melanogaster
Source: Gene Ontology annotations
Aspect: cellular component
Evidence codes: IBA biological aspect of ancestor; ISS sequence or structural similarity; NAS non-traceable author statement

Genes annotated directly (3):
- Scsalpha1 (Succinyl-coenzyme A synthetase alpha subunit 1): part of, ISS; IBA
- ScsbetaA (Succinyl-coenzyme A synthetase beta subunit, ADP-forming): part of, NAS PMID:27052834; ISS
- Scsalpha2 (Succinyl-coenzyme A synthetase alpha subunit 2): part of, IBA

GO term: succinate-CoA ligase complex (ADP-forming)
A heterodimeric enzyme complex, composed of an alpha and beta chain, most usually found in (but not limited to) bacteria. Functions in the TCA cycle, hydrolyzing succinyl-CoA into succinate and CoA, thereby forming ATP.
Identifier: GO:0009361
Synonyms: succinyl-CoA synthetase, ADP-forming
Parent terms: is a succinate-CoA ligase complex
